# MBD1 (methyl-CpG binding domain protein 1)

Organism: Homo sapiens
Source: ChEA3 tissue library, cervix
Content: genes co-expressed with the factor in samples of this tissue

Co-expressed genes (300):
ZNF282, ZC3H7B, TESK1, RANBP3, MINK1, DAB2IP, KLF16, TRAPPC10, ARHGDIA, TMEM184B, CNOT12, MED15, REXO1, ATG4D, STRN4, CSNK1G2, CENPB, ZNF212, EP300, ERF, MRTFA, MTSS2, RGS14, MAP7D1, PLEKHG3,
POLDIP3, INPP5E, GMEB2, BICRA, SELENOO, ZNF513, ZNF335, RAB35, TRIM26, DUSP8, GAS2L1, FOXJ2, DRD4, TJAP1, FBRS, USP20, UNK, NECTIN2, NKD2, STK35, SHB, ACVR1B, PTBP1, STARD3, PXDC1,
XXBAC-BPG246D15.9, TMEM259, HIC2, TAOK2, DCAF15, ZC3H3, CDH24, EVPL, CEBPA, AL034550.1, NRARP, PER1, SRF, LDB1, SHANK3, ZNF628, PEX14, COX6A1P2, SCAF1, TCF3P1, FAM53B, MAPK7, PPP5C, SAP25, ATXN7L3,
ACOT8, RTN4R, RAI1, ENTPD6, RP1-169K13.3, CXXC1, BICD2, RANGAP1, PITPNM2, CARD10, KIF22, DAGLA, RTKN, FIZ1, U2AF2, FOXA1, MLF2, CRIP2, BAK1, RAB11FIP3, CH507-42P11.8, CDIP1, LEMD2, RNF126, ABCC11,
LMNB2, CLPTM1, PPRC1, INO80E, MYO1C, ADAT3, PWWP2B, DUS3L, RHBDF1, BCL2L12, CBX4, RNF44, POLR2A, NOL6, STK11IP, PRICKLE3, ZNF512B, AMH, GBF1, RP11-831H9.11, NACC1, ZDHHC5, NICOL1, KCTD5, GNA11,
ATP6V0C, KHSRP, CHCHD6, PAK4, PWP2, AC145212.2, FGD1, CDR2L, VPS37C, PCGF2, CNTROB, PCIF1, CENPT, CCDC137, CHMP1A, ARRDC1, SOX18, SLC25A22, RAB11B, CACTIN, ACIN1, SPOUT1, DAPK3, MOB2, SCAF4,
CTU1, LATS2, RP11-80H5.5, PIAS3, KAT5, ABCF3, TPGS1, ZNF746, ZGLP1, CASKIN2, FOXO6, LYPD3, MAP1S, CNOT3, CLSTN1, PATZ1, ZNF296, MEX3D, UNC119, RP11-77K12.1, SLC2A8, RNF220, SUPT5H, NR1H2, SNRNP70,
URGCP, CLTB, OGFR, CSK, KMT2B, SH3BP5L, XAB2, CDKN2A, DVL3, PIAS4, RTEL1P1, MAP3K11, EIF4G1, PUF60, KEAP1, DGCR2, PLXNA1, LETM1, IRX3, ABTB2, PRRC2A, DHX38, RP11-174O3.1, SNAP47, ARFGAP1,
MAP2K7, HOXD4, KLC2, PLEKHN1, TRIM47, ZBTB4, QRICH1, FSCN1, TBC1D10A, PHRF1, LRFN1, GIPC1, BYSL, LY6E, ADM5, POLM, ARL4D, RP11-201K10.3, GTPBP6, GRK2, SNAPC2, GALR3, NOD1, TRIP6, RPL24P7,
ZBTB7B, TEAD4, ISL2, POLG, CHRNE, DNAJC5, MBD6, MCM5, CANT1, ZNF219, DMPK, HIP1R, DOLPP1, RARG, TOB2, CEP170B, SLC12A4, NDST1, AC003006.7, CIC, CACNG3, MTA2, SNAPC4, ROGDI, TRIM28,
CHPF, OSBPL5, NKX2-8, SLC25A25, AC255361.1, USP5, ZGPAT, POLRMT, TBC1D22B, ZNF598, PLPPR2, AP1S1, PPIL2, LLGL1, GAK, ZFYVE28, NMT1, FBXL19, PRR7, AC005014.5, CDK5R1, IMPDH1P10, ZRSR2P1, KREMEN2, SART1,
GGN, BCL9L, TNRC18, PPAN-P2RY11, PFN1, CAMSAP3, PRR12, HNRNPL, NKX2-1, GBA2, ATN1, AXIN1, CLASRP, PHLDA2, ARAP3, ATG16L1, CFL1, TNK1, SIPA1, FBRSL1, A4GALT, GTPBP1, ZNF777, DDX54, S1PR5
